abnormal gastrulation
Mus musculus, Mouse Genome Informatics, Mammalian Phenotype annotations of single-gene genotypes

any anomaly in the development and invagination of the embryonic germ layers

Identifier: MP:0001695
Parent terms: is a abnormal developmental patterning
Child terms with annotated genes: abnormal germ layer development (137); failure to gastrulate (114); abnormal embryo turning (250); abnormal gastrulation movements (8); delayed gastrulation (4)
Further genes annotated only to more specific terms: 408

Genes whose perturbation gives this phenotype (54):
- Acvr1 (activin A receptor, type 1): Acvr1<tm1Enl>/Acvr1<tm1Enl> PMID:10226013; Acvr1<tm1Bhr>/Acvr1<tm1Bhr> PMID:17117439; Acvr1<tm1.1Vk>/Acvr1<tm1.1Vk> PMID:17117439
- Acvr2a (activin receptor IIA): Acvr2a<tm1Hsch>/Acvr2a<tm1Hsch> PMID:10452853
- Adamts9 (ADAM metallopeptidase with thrombospondin type 1 motif 9): Adamts9<tm1.2Apte>/Adamts9<tm1.2Apte> PMID:27297885
- Bard1 (BRCA1 associated RING domain 1): Bard1<tm1Thl>/Bard1<tm1Thl> PMID:12832489
- Bcor (BCL6 interacting corepressor): Bcor<Gt(A20062)Wrst>/Y; Bcor<Gt(W096D07)Wrst>/Y
- Cops2 (COP9 signalosome subunit 2): Cops2<tm1Nwe>/Cops2<tm1Nwe> PMID:12972599
- Crb2 (crumbs family member 2): Crb2<tm1Vlcg>/Crb2<tm1Vlcg> PMID:22072575
- Cripto (cripto, EGF-CFC family member): Cripto<tm1Mms>/Cripto<tm1Mms> PMID:9790191; Cripto<tm1.1Gmin>/Cripto<tm1.1Gmin> PMID:18268105; Cripto<tm1Eda>/Cripto<tm1Eda> PMID:18268105
- Ctnnb1 (catenin beta 1): Ctnnb1<tm1Wbm>/Ctnnb1<tm1Wbm> PMID:10662781; Ctnnb1<tm2Wbm>/Ctnnb1<tm2Wbm> PMID:10662781; Ctnnb1<tm3Wbm>/Ctnnb1<tm3Wbm> PMID:10662781; 2 more
- Cul3 (cullin 3): Cul3<tm1Jro>/Cul3<tm1Jro> PMID:10500095
- Dab2 (disabled 2, mitogen-responsive phosphoprotein): Dab2<tm1Xxx>/Dab2<tm1Xxx> PMID:12413896; Dab2<tm1.1Cpr>/Dab2<tm1.1Cpr> PMID:11927540
- Dctn1 (dynactin 1): Dctn1<tm1Cai>/Dctn1<tm1Cai> PMID:18094236
- Dhx9 (DExH-box helicase 9): Dhx9<tm1Ehl>/Dhx9<tm1Ehl> PMID:9811865
- Dpy30 (dpy-30, histone methyltransferase complex regulatory subunit): Dpy30<tm1a(KOMP)Wtsi>/Dpy30<tm1a(KOMP)Wtsi> PMID:25805847
- Drap1 (DR1 associated protein 1): Drap1<tm1Mms>/Drap1<tm1Mms> PMID:12471260
- Fgfr1 (fibroblast growth factor receptor 1): Fgfr1<tm3Jrt>/Fgfr1<tm3Jrt> PMID:9694798; Fgfr1<tm3.1Jrt>/Fgfr1<tm3.1Jrt> PMID:9694798; Fgfr1<tm1.1Jpa>/Fgfr1<tm1.1Jpa> PMID:12682014
- Fn1 (fibronectin 1): Fn1<Gt(Ex180)Byg>/Fn1<Gt(Ex180)Byg> PMID:11431694
- Hdac3 (histone deacetylase 3): Hdac3<tm1.2Eno>/Hdac3<tm1.2Eno> PMID:18830415
- Hnf4a (hepatic nuclear factor 4, alpha): Hnf4a<tm1Dnl>/Hnf4a<tm1Dnl> PMID:7958910
- Htt (huntingtin): Htt<tm1Hay>/Htt<tm1Hay> PMID:7774020
- Huwe1 (HECT, UBA and WWE domain containing 1): Huwe1<Gt(P125E01)Wrst>/Y
- Kdm1a (lysine (K)-specific demethylase 1A): Kdm1a<tm1.2Rsd>/Kdm1a<tm1.2Rsd> PMID:21357675; Kdm1a<Gt(RRK075)Byg>/Kdm1a<Gt(RRK075)Byg> PMID:21357675; Kdm1a<Gt(RRK075)Byg>/Kdm1a<tm1.2Rsd> PMID:21357675
- Lama1 (laminin, alpha 1): Lama1<GT(PST008)Byg>/Lama1<GT(PST008)Byg> PMID:15102706
- Mdm2 (MDM2 proto-oncogene): Mdm2<tm1Ypz>/Mdm2<tm1Ypz> PMID:17936560
- Mesp1 (mesoderm posterior 1): Mesp1/Mesp2<tm1Ysa>/Mesp1/Mesp2<tm1Ysa> PMID:10887078
- Mesp2 (mesoderm posterior 2): Mesp1/Mesp2<tm1Ysa>/Mesp1/Mesp2<tm1Ysa> PMID:10887078
- Metrn (meteorin, glial cell differentiation regulator): Metrn<tm1.1Kong>/Metrn<tm1.1Kong> PMID:24558432
- Mrpl41 (mitochondrial ribosomal protein L41): Mrpl41<em1(IMPC)Bay>/Mrpl41<em1(IMPC)Bay>
- Mtch2 (mitochondrial carrier 2): Mtch2<tm1Atgr>/Mtch2<tm1Atgr> PMID:20436477
- Mtor (mechanistic target of rapamycin kinase): Mtor<tm1Yam>/Mtor<tm1Yam> PMID:15254238
- Nodal (nodal growth differentiation factor): Nodal<tm1Mku>/Nodal<tm1.1Mku> PMID:11311163; Nodal<tm1Rob>/Nodal<tm2Rob> PMID:12091315
- Nono (non-POU-domain-containing, octamer binding protein): Nono<Gt(E086B07)Wrst>/Y; Nono<Gt(P030B07)Wrst>/Y
- Nr4a3 (nuclear receptor subfamily 4, group A, member 3): Nr4a3<tm1Wnt>/Nr4a3<tm1Wnt> PMID:13129926
- Nup98 (nucleoporin 98): Nup98<tm1Jvd>/Nup98<tm1Jvd> PMID:11248054
- Otx2 (orthodenticle homeobox 2): Otx2<tm1Sla>/Otx2<tm1Sla> PMID:8565836; Otx2<tm1Sia>/Otx2<tm1Sia> PMID:9895322
- Palb2 (partner and localizer of BRCA2): Palb2<Gt(CG0691)Wtsi>/Palb2<Gt(CG0691)Wtsi> PMID:20484223
- Pign (phosphatidylinositol glycan anchor biosynthesis, class N): Pign<m1Nisw>/Pign<m1Nisw>; Pign<m1Nisw>/Pign<m1Nisw> PMID:23213481
- Plpp3 (phospholipid phosphatase 3): Plpp3<tm1Stw>/Plpp3<tm1Stw> PMID:12925589; Plpp3<tm2Stw>/Plpp3<tm2Stw> PMID:19123136
- Psmd4 (proteasome (prosome, macropain) 26S subunit, non-ATPase, 4): Psmd4<tm1Smta>/Psmd4<tm1Smta> PMID:17646385
- Ptbp1 (polypyrimidine tract binding protein 1): Ptbp1<tm1Msol>/Ptbp1<tm1Msol> PMID:21423341
- Pten (phosphatase and tensin homolog): Pten<tm1.2Mwst>/Pten<tm1.2Mwst> PMID:20194734; Pten<tm1.1Gle>/Pten<tm1.1Gle> PMID:20194734; Pten<tm2.1Gle>/Pten<tm2.1Gle> PMID:20194734
- Ptpn11 (protein tyrosine phosphatase, non-receptor type 11): Ptpn11<tm1Paw>/Ptpn11<tm1Paw> PMID:9171349
- Rac1 (Rac family small GTPase 1): Rac1<tm1Jms>/Rac1<tm1Jms> PMID:10030666
- Rps6ka6 (ribosomal protein S6 kinase A6): Rps6ka6<Gt(RRS057)Byg>/Y
- Sall4 (spalt like transcription factor 4): Sall4<Gt(W097E01)Flo>/Sall4<Gt(W097E01)Flo> PMID:18781635
- Snai1 (snail family zinc finger 1): Snai1<tm1Grid>/Snai1<tm1Grid> PMID:11689706
- Spint2 (serine protease inhibitor, Kunitz type 2): Spint2<Gt(KST272)Byg>/Spint2<Gt(KST272)Byg> PMID:11431694
- Srf (serum response factor): Srf<tm1Nor>/Srf<tm1Nor> PMID:9799237; Srf<tm1Rjs>/Srf<tm1Rjs> PMID:15929941
- Tsg101 (tumor susceptibility gene 101): Tsg101<tm1Mak>/Tsg101<tm1Mak> PMID:11172041
- Tsix (X (inactive)-specific transcript, opposite strand): Tsix<tm1Enl>/? PMID:11262229
- Wasl (WASP like actin nucleation promoting factor): Wasl<tm1.1Cgn>/Wasl<tm1.1Cgn> PMID:11559594
- Wnt3a (WNT family member 3A): Wnt3a<tm1Amc>/Wnt3a<tm1Amc> PMID:8299937
- Zfr (zinc finger RNA binding protein): Zfr<tm1Reb>/Zfr<tm1Reb> PMID:11283266
- Zic3 (zinc finger protein of the cerebellum 3): Zic3<tm1Bca>/Zic3<tm1Bca> PMID:16397896; Zic3<tm1Bca>/Y PMID:16397896
